Gene list: occipital pole, left, lateral aspect
Species: Homo sapiens
Database: Harmonizome dataset Allen Brain Atlas Adult Human Brain Tissue Gene Expression Profiles
Set type: tissue
Association: gene-tissue associations by differential expression of gene across tissues
Measurement: gene expression by microarray

High expression (1638):
PPA2, DHRS4L1, OR9Q1, LOXL3, POGLUT2, BAAT, DUS3L, DTL, P2RY6, RPF2, MGC12916, SSU72P1, HSPA8, GIPC3, PRKAB1, CKS2, SACK1D, RP9, SUPT7L, SLC25A25, CARS1, DDX24, LOC643997, HPS1, ANAPC7,
LOC284441, ICAM1, EIF4H, EIF1B, TMEM213, HIRA, LYRM7, ANKRD16, CBX7, PRMT5, FBXO33, UTP3, CXCL5, GABARAPL3, LOC131055, LOC728327, ZNF25, PA2G4, GPR21, MARS1, OR6N2, NCOR1P1, RPL7L1, PPM1G, NDUFS2,
LOC407835, NSA2, FBXO9, DCK, BASP1-AS1, PWARSN, CRCP, NIF3L1, LINC00342, MTIF2, DCAF10, BCL7B, PRPF19, ING1, RMDN2, CDC123, DPP8, SPAG7, BLOC1S4, CCDC186, ADCY6, FAM217B, MAGEF1, LOC344593, FBXW2,
XPC, NAA20, TUBG2, COXFA4, LOC729739, EIF3IP1, SDHB, ZYG11B, PSMC1P4, RFC2, PTGS1, LDHC, CHCHD1, SLCO4A1, LOC387820, ZNF365, TRIM51G, TMEM203, BTBD10, GET3, KRTAP26-1, TDP2, PSMD2, GNB5, TCEAL2,
EIF2B5, RNF166, KDM3A, LOC644006, SUMO1P1, TRAPPC2B, FAM216A, EGLN2, ARL14EP, SMIM13, NDUFAF5, SF3A1, MAIP1, NLRC3, MDH1, LOC402644, GABARAPL1, EMC4, ACTN3, UBE2QL1, SETSIP, ALKBH5, ATG101, ABCF2, SLU7,
RPUSD4, IER5, PEX14, ACTR1B, SCN2B, MDH2, LUZP1, RNF6, DNAJA2, TM7SF3, PTCD2, DYNC2I1, ABHD17AP4, MRPS30, C1orf216, YARS2, PITRM1, CFHR4, MYSM1, PPIAL4G, ETF1, FAM219B, FGF12, H2AZ1, RFPL3,
CROCCP3, MSL3, COX5A, MIR600HG, RASGRP4, CAMTA2, NOP56P2, COPS7A, DIABLO, CRK, CD300A, LOC283788, NRBF2, ELOC, PIGY, NARF, OR4D10, UGP2, POLR1C, RABEPK, UBE2Q1, TNFAIP1, LOC100133150, SLC25A26, RP9P,
CENPV, TRAF7, ENSAP3, KRTAP5-AS1, GLS2, AP3D1, HEXIM1, LOC342541, COQ10B, DNM1L, VTI1B, SNRPCP2, AHSA1, GDPD1, CCT4, FBXL17, ESM1, PEF1, GPR61, EI24, PDAP1, NABP2, MPHOSPH8, LOC728739, OTUD3,
LOC645181, AKAP7, NMNAT2, PSMD6, HDAC4, HERC3, YME1L1, LOC493754, PRR4, PSMD3, DHRS11, RAG1, ZNF329, SLC25A5, KLHDC2, CLUL1, PNPLA5, CWC27, LOC341378, PPIA, PSMA7, NUDT9, AREG, WDR46, USP6,
NR2F1-AS1, SEPTIN7P2, PFAS, MOB4, CKAP5, TOPBP1, LOC729313, RMND5B, MOAP1, EIF4A1P4, NOP2, PFKL, RNF216, UBE2E3, LOC151174, ADORA1, BOD1L2, UBR3, PER2, FBXO16, DEPDC5, ATP5MC2, INTS7, PSAP, SLC35E1,
UBE3B, DPY19L2, MAP10, CFAP20, ARMCX3, SCN10A, TTLL12, TAGLN3, RER1, LRRC4, FBXO45, KIAA1143, DUS1L, MTUS2, GMPR2, CLEC4M, SRF, PAIP2, HPRT1, RAI1, PIP4P1, PPIAP31, LOC253842, DCTN1-AS1, DNAJC18,
SRSF8, ALKBH3, OGFR, PNMA1, KIF3B, ZMYND19, HINT1, ATG4B, PDCD2, SMURF1, PGBD4, PIGB, KDM4A, LRRC37A16P, DUSP26, APBB3, CCNB1IP1, LOC650157, LYPLA2, RNF145, SLC24A2, KRR1, KCNA2, RTKN2, TAF1D,
SCYL1, FAM8A1, RBM23, PMPCA, RALY, ATP1A4, SERP2, LOC728637, TMEM245, MAPDA, PSMA4, ACRV1, TM9SF2, CD28, VDAC1, UBE2J2, LOC100131943, CLDN22, SERINC3, SLC25A12, HECA, PRKAG1, POLR2K, ICMT, TTBK1,
ISY1, TDO2, LOC100126784, UTP14C, CHAF1A, LRIF1, PPP3R2, B4GALT4, FES, PPIAP26, JADE2, LOC442293, TUBA8, STK4, CCDC137, C9orf40, TRERF1, WNT2B, VTA1, QARS, ZDHHC6, RPS6KC1, EIF2S1, ENOX1, DDX1,
ATG10, BPNT1, FRG1, DCAF8L2, HELB, NAXD, PRDX3, RPL23AP7, NCKIPSD, TWF2, TRIM44, CHCHD4, PGAM4, EIF5, ACAT1, PRB2, FBXO22, BAG4, RAB5IF, PPM1A, ELP1, GNA14, LRRTM3, RNF183, CZIB,
SLC4A1AP, MAT2B, SPIN2A, ETV5, SNRPC, PNMA8B, PRPS1, ADAMDEC1, ADO, SLC38A11, UQCR10, ARPC3P3, PRMT7, ANKRD26, TRIM23, SPANXN2, LONP2, NPHP4, ZSCAN31, GLB1L3, PHF23, LOC344382, TMEM250, EBNA1BP2, TMEM8B,
SERF1A, TRIM51EP, RRP12, TAF6, PSMC6, RTN2, CA5BP1, KRTAP5-6, GCC2, MAPKAPK5-AS1, TSPYL1, HAGH, ATG13, CLTA, LMOD3, SLC36A2, ANKRD46, GAST, RTN4, STARD3, TIAM2, TMEM121, UBE2K, LRRN3, ATP5F1A,
ARIH2, MAF1, ARPC5L, PSMG1, SUCLG1, PRB1, USO1, OR52K2, NLRP2, EXTL2, PELI3, C15orf40, FCRLB, PSMD7, PDP1, ADPRM, RBSN, RIPK3, TFIP11, PAFAH1B1, C18ORF21, FMR1, DPAGT1, SYCP2, ATP5MG,
SAV1, ETV4, CDR2, EGR2, UNC119, ZNF641, SAT2, HMG20A, EIF3I, TASP1, MOGAT2, FOXRED1, ZMYND8, UQCRH, CHMP4B, RANBP2, MTDH, MRPS7, LTAP1, UNC79, HIVEP2, FNDC4, TCEAL6, DDX42, EID2,
MRPL12, CLOCK, OAZ1, HBS1L, ZNF554, FAM3C, PLXDC1, TENM2, DSN1, MRPL9, STOML2, EIF4A2, AMN1, TMEM126A, PGK1, CFAP36, CHMP5, PSMA5, NDUFB2, CISD1, MAGI3, CAPN14, CTSB, WDR4, EXOSC5,
TACO1, MYT1L, PIN4, MCCC1, LYSMD2, GGNBP2, XPO6, PRPS2, ATG5, UROD, XIST, NOP56, TCEAL3, RNF214, KRT5, BLTP2, FAM24A, DPM1, LOC389842, FBXW5, GOLGA8CP, PLEKHM2, CCNDBP1, EIPR1, HMCES,
PIK3R4, PIP4P2, PLEKHA5, PIM3, STRBP, MORF4, VPS16, MAP3K13, ST3GAL3, CCNI, TRIM49, CAMK2G, XIRP1, CHTF8, DNTTIP1, COX4I1, PSMA2, RABGGTA, RHBDL3, GABRA1, FHIP2A, KLHL8, TSPAN7, TOLLIP, ENTPD4,
FAM209B, MDGA2, MIA3, TSR2, STAMBPL1, MRPL18, TBCC, SDF2, THYN1, ATXN7L3B, GOLGA2, AMDHD2, NME1, FAM168B, EFNA3, CEP63, PSMD14, RRS1, COX11, LIF, SIRT3, SIRT5, HIKESHI, AEBP2, KIAA0408,
TARS2, NOMO1, DHX33, PDZD7, LRRC20, NDUFB6, TIMM17A, PRKRA, MAP1A, NUDT12, NFAT5, LOC100130746, SCG5, CDK5RAP1, SRP68, GOLGA2P10, PGS1, GOT1, MEGF8, GALNT11, HNRNPUL2, MRPL16, TUBGCP2, KIFC2, ARG2,
CIP2A, ATP5F1B, TTI1, SMAP2, NSD2, SLC25A52, PGAP3, CUEDC2, ZBTB4, TPMT, BOD1L1, ZNF496, TOMM20P4, LOC392352, MCRS1, STOX2, NME7, FAM89B, EFCAB5, VIPR2, RAD54B, GTF2H1, IL7R, BCAS3, IGIP,
PARK7, SIGLEC6, LIN28B, MADD, LPAR2, SELENOH, AMZ2, NECAB3, NDUFS5P7, UBAP2, NIPA2, DYNLT2B, PLEKHB2, GSPT1, CCDC47, UBA5, SURF1, RNF41, CNIH1, SPRED2, FN3KRP, P2RX6P, CIAPIN1, OCIAD2, NOMO2,
BBS1, DNAJB14, RMND1, TDRD1, EIF3K, IST1, MAPT, MED10, GOLGA2P3Y, CRHR2, MRPS11, ARMC1, RAB35, TPTE, NDRG3, SET, TMEM14EP, LGMN, P4HTM, ISCA1, AFAP1-AS1, SRD5A2, KLHL42, EMILIN3, UBE2Z,
TRMT2B, ARHGEF12, TOMM5, SARS1, PTPN1, PLA2G2C, CIBAR1, SNRNP25, MED9, MORF4L1, TIMM21, SNRPA1, PRDM4, POP4, DHX57, CHML, SLBP, FBXL15, SETP10, TMEM183A, SLC25A5P1, METTL2B, DCTN1, CTSK, ZFP1,
SLC16A7, TSNAX, CALM1, DNAJA1, RANBP9, TRMT61B, RTN4IP1, CNRIP1, TPTE2P6, MRPL46, RHO, CNOT8, ZBTB8OSP1, HMGB3P24, NFS1, TRUB2, CLCN4, LOC100130264, HOOK2, ARL4A, PPL, BABAM1, DOCK3, CCNYL1, PRDM2,
SNAPC5, IFT46, PFKM, CTXN2, NDUFB3, SLC39A14, STAG3L4, LIG4, POLR3H, MFHAS1, EPRS1, DPY19L2P2, ATCAY, RAB4B, GBP7, RAD50, TCP1P3, UBP1, IGFL3, ACP1, GABARAPL2, NIT1, HOXC4, BAP1, DDHD2,
SLC25A32, THOC7, FUT9, PCMT1, RGS7, RNA28S5, BID, CAMLG, LOC728470, MLST8, ARTN, SPINK9, TRIB2, SIK2, AMPH, HIGD1A, PRSS36, YRDC, SH2B1, PANK4, DGUOK, GPATCH1, BEST2, MLF2, IGBP1,
NEGR1, ZNF962P, PITPNM1, OAT, SDAD1, KBTBD12, ZC3H15, RNF8, PSMA3-AS1, NECAB1, ZNF728, E2F4, AP1B1, CALHM2, MRPL22, RGL1, SNAP47, MRPL33, SAE1, RPSAP9, LYSMD4, ZNF248, SERTAD4, ILDR1, CGGBP1,
HACE1, PRMT9, AARSD1, CCNQ, SLC35B1, SLIRP-OT1, DCPH1, UQCRHL, EARS2, FLAD1, MCOLN1, POP5, KIF15, GTF2A1, ADAT1, GTF3C1, EMC1, LINC00852, WWC2-AS2, DSTNP3, HSFX1, PPIE, GSDME, THOC5, BNIP3,
RABL2A, GAR1, RIC8B, TRAPPC3, LINC00923, SPATA2, COX7A2, RPSAP52, PPIAL4A, CIDEC, CDK5, PREP, SKIC8, PINK1, C17orf100, DRC4, LOC393078, OR5V1, SIRT4, TAF7, PRRC2C, PDXK, POPDC3, PARP2, ARHGEF7,
TTC19, EFCAB7, SETD7, CFAP263, TERF2, TTC9, CEP72, BIN3, GLRX2, TUBAP2, PSMA1, KHDRBS3, H2BC18, HEXB, PSMG3, IMP3, TRAPPC12, CAPRIN1, ELFN1, NUDT15, DET1, THAP4, RAD23A, UBE2D4, DNAJC25,
CTNNAL1, TWNK, NDUFA12, FAM234B, NAP1L2, LACTBL1, NDUFA9, RTCB, COQ4, TSPAN17, MALSU1, SNX3, CDIP1, UQCRC2, PUS1, RFPL1S, SRPK1, PIP4K2C, RSL24D1P11, ZNF132, TMEM14A, SMS, ZNF322P1, TUBGCP5, IRF3,
BMI1, NDEL1, LRRC57, MYBPHL, ANO5, FASTKD4, RPSA, LOC100287869, ARL4D, MYO5BP2, IGF1, PPP1R12C, TTC16, ABCF1, BMAL1, COX7A1, SETD5, NCBP2AS2, LSM1, FARSA, RTN1, IL36A, ANKRD34A, PRPS1L1, ERMAP,
NR1H2, NDUFB5, TSNARE1, VWDE, ZC3HC1, ARL2BP, ASB18, PIGX, ARL3, BTBD6, KRTAP4-2, NAP1L1, SLC17A5, DCTN3, WDR41, ZNF622, HNRNPKP3, CLTC, JMY, UBQLN4, TMEM185A, UBL4A, ANXA6, LOC643630, PGAM1P5,
AMPD2, COPS8, BECN1, ZW10, CAMTA1, KGD4, ZNF597, SESN2, NME5, ANKRD62, RHEBL1, U2AF1L4, PPME1, FAHD1, STIM2, AIFM3, ELAC2, HCCS, ZNHIT3, NTMT1, ATF4, DPP4, SPEF2, MAPK12, GNL1,
SLITRK3, C14orf119, CNST, MYCBP2, MYO5A, USP19, KYAT1, OXSM, FAM120B, NDUFV2, BTBD8, CDKL3, ASPNAT, CEND1, CTNNBL1, AKAP8, SPPL2C, DAGLA, SF3A3, FBXO11, PTPN5, URB1, PRELID1P1, FBXO32, BORCS8-MEF2B,
AVPI1, ZFAND2A, ATP2B2, ADSL, HAUS7, PSME3IP1, CUL2, STX6, SPMIP3, CWC25, RACGAP1, TRAF3, MRPL4, UQCRHP2, PTGIS, FAM225A, SUMO1, SYCE1, FCHSD1, MOK, AARS1, PDHX, TNFRSF18, ZFYVE9, ABCA10,
IGFBP2, KLHDC3, CT55, KIF16B, POLR2E, BAZ1B, C9orf78, PPP2R5E, KRTDAP, PIN1, MAGED2, EID1, SMIM19, ATP2B3, POLR3E, TOMM40L, SLAMF8, BHLHE40, LOC100133091, LAG3, POU6F1, FBXL20, TFAMP1, BMP8A, CYCS,
UBL7, ATP6AP1, CAPZA2, MLYCD, RRAGA, RASSF9, WDR45, ST13P4, MKS1, ZDHHC17, IFT56, SPRYD7, OR3A2, TCAF1, GSTO1, OR6V1, NALCN, FBLN7, STAT4, OR4A47, TRPM2, FASTKD1, C19orf47, CAMKK1, FAM120A2P,
LOC100286946, VIPR1, OPRD1, ARF1, SDCCAG8, CNOT7, PSMC3, SPAG6, HOXD9, PNKD, EIF4E1B, P2RX6, SOST, PXDNL, HMGB3P30, KATNB1, YIPF5, HAGHL, NACA4P, CICP22, PNMA6A, CA7, GPCPD1, ZSCAN32, HABP4,
ZNF214, GMPPB, PIN1P1, PCDHB17P, ATXN7L3, RAD1, NEDD8, COMMD8, HECTD2, NDUFAF4, VSTM2A, TPT1P8, S100A3, GOLGA2P5, LY6D, EPB41L4A-AS2, RIOK3, ITGB3BP, MCF2L2, PPP2R3C, NFKBIB, RANGAP1, COMMD9, COPS4, PUDP,
SURF4, EPHA3, SV2A, GSTK1, ACYP1, TANC2, PER1, GOLGA6L9, POTEF, MANBAL, GSK3B, CACNG7, KIF5A, MARS2, VCPKMT, ARFIP2, ATP5MC1P5, MAP2K1, NUDC, PJVK, IPCEF1, NT5M, ANKS1A, CPO, LOC441124,
NCKAP1, TIGD7, AP4S1, TAF13, COMMD7, NPAS1, CYFIP1, APOL4, RXFP4, CTSD, GPR108, PICK1, ATP5PDP3, PAQR3, IMPDH1, SGCG, ZNF513, CLPTM1, CUL1, MRPS22, MAP6, LYPLA2P1, ARMCX4, SNX17, DIAPH1,
BEX2, CYTH2, EXOC3-AS1, FBXO10, OXGR1, RXRB, MYOM2, TSLIG1, HNRNPA0, CCM2, VHLL, ZNG1F, DHX36, MSRB3, ADAM21, IMP4, KPNA6, BET1, EIF2B2, YIPF3, VSNL1, FARS2, NEU1, DZANK1, PDIA6,
MED31, ZNG1A, ATG2B, BRF2, LNP1, MAEL, TCIM, SLC10A3, CNNM1, SFXN1, DLG5, SRSF2, KRTAP10-11, LOC729680, COA1, EIF4G1, NEK4, CTAGE9, SUCLA2, GTF3A, ARL9, CENPC, GOT2, MTHFR, MTX1,
SLC35E2B, RNASEH2B, BORCS6, LOC100129321, MORC2, ZNF730, OR7G2, SNRPGP15, WFDC12, SEMA3A, SNX21, ZC2HC1A, EML6, PPIL3, SCAI, CAPNS2, DDX21, HILPDA, OR5M9, TIMM44, ZNF410, ATP8B1, OXNAD1, MRTO4, GLA,
EBAG9, ANKRD20A7P, WDR74, SLC6A8, KCMF1, CRSP8P, PGD, DNAJC9, LIG3, SDHD, SRL, ITGB2, SCRN3, ENDOV, PDHB, ACTRT1, ZBTB16, SNIP1, SAP30L, SBSN, TFAP2C, RPL26, RUVBL2, ANKRD20A13P, TBL1XR1,
MBNL2, ALX3, GLRB, NF2, MAPKAPK5, ANKRD20A11P, PGP, SEC16A, C5orf24, ZFP91, CIDECP1, KIAA0319L, MRPS23, TFCP2, CNTNAP5, YTHDF2, PTTG3P, SAMM50, RPL31, DAPK1, RPS10P7, KCNAB2, AKR1B10P1, CHIC1, PRKD2,
GRIN3B, CCDC40, SEPTIN8, MPP1, AIDA, MMADHC, CAND1, DFFB, CCDC181, HDDC3, CCNQP1, GARS1, COA8, DEPDC1B, PEX5, CRPPA, MARCHF11, NUFIP1, IFT43, ZNF99, SHROOM2, NANS, NUDT6, CDADC1, ZSWIM1,
DNAAF2, TMEM232, CHURC1, AACS, OGT, PPBP, USP13, AKT3, FAM209A, MTRF1, RTCA, NT5C3B, FBXO28, TMX2, DNAJA3, ENTPD6, LOC440084, UNC5CL, RNF157, HMGB3P27, EFNA5, CFAP410, INSM2, MYL4, PPP5C,
KAT5, CIAO1, TOMM20, GAPVD1, RELL2, LAMB3, SHISA9, KLHDC1, TECPR1, UBE2M, PNLDC1, ARK2C, IFNA16, NR1D2, BRD7P3, SNRPD2P1, SLITRK2, RPP30, HPF1, LOC643387, DTX4, RFX8, TOGARAM1, OSBP2, GAS2L1P2,
COPA, KCNA3, FAR2P1, LINC01260, KREMEN1, BUD31, MRPS35, RNFT1, ABCB9, MIR31HG, RABL2B, LRRFIP1, CDO1, MOCS2, NEU3, IRAG1-AS1, OR2M5, RNF113B, SRSF12, SIX4, NHLRC2, BOD1, KIF3A, RPL26L1, GBF1,
SLC25A38, MARVELD3, BEAN1, AGAP11, ZBTB11, ZSCAN12, ATP6V0D1, PCSK1, CMTR1, ITPK1, CTSA, TUBA3C, UBE2T, SMUG1, EEF2, PHB1, LOC729164, NIPSNAP1, HARS1, UBE2G2, BMERB1, CMC1, ETV6, DHX8, CPLANE2,
CEMIP, LRATD1, TIGAR, COA3, RPSAP15, RHBDL1, RIPK4, MPC2, RSL24D1, B3GNT1, CAMK1G, ASB8, NUDCD1, SEPTIN7, SYP, AMMECR1, FOXK1, FAM53C, SLC25A4, HK1, SMARCC2, MRPS24, TRIM41, ZDHHC23, LOC642441,
ARMC9, POU3F3, MYBBP1A, ERCC3, C1orf21, KLHDC9, RPUSD1, PDIK1L, NOP10, TBC1D25, EAF1, CETN4P, MIS18BP1, NPBWR1, PPARGC1A, CEP152, FLJ32790, POLL, LRG1, CDK7, OR6T1, MTFP1, ENTREP2, DAGLB, NUP42,
TSPYL5, DNAI7, AP1AR, ZFP14, DALRD3, ADCY5, BRK1, TRPC4AP, SEC24C, ANKRD20A12P, TMEM79, STK35, KRABD1, ZNF737, FNDC11, NDUFA8, CCDC146, RTN4RL1, KTI12, MMACHC, VPS33B, FH, PNMA3, GPR161, CHEK2P2,
EPHX4, FETUB, MRAP2, ZNF839, NDUFS5P2, GPR142, ZNF436-AS1, TMUB2, SELENOT, TANGO6, NKPD1, ITPA, MRPL30, JAG2, RETREG3, CENPH, RAB40C, ITPRIP, UQCC1, SLC31A1, ZNF770, AUP1, ELMOD2, MYO9A, STK38L,
PAX8-AS1, TXLNG, DLD, ACOT4, POLR2D, NAPG, DBF4, OR1D2, WEE2-AS1, ST3GAL6, SRP19, CRYGA, MSL3B, TNFRSF8, OSGIN2, ARHGAP32, C20orf203, GNG3, POLR3K, DHRS7B, FAM47E, TRAPPC4, LINC00029, RBM18, KRTAP12-2,
NR2F2-AS1, SCARF2, VRK3, BTBD2, SERHL, RPUSD2, OTUB1, MICA, C12orf43, RAB11FIP3, CLSTN1, ATP6V1B1, RUBCN, OR5A1, MGST3, MRPS2, SPAG5, SMIM12, KIF5C, PTH2R, ACTR6, UBQLN1, GTF2F1, PIN4P1, RPL17P50,
SENP3, CRTAC1, ANAPC4, TMEM242, TRIM14, KCNE3, SPAG16, MKX, LEFTY1, PASK, POLR3GL, LRRC27, S100A14, BRINP1, YPEL3, GLYATL1P4, GTPBP8, LSG1, LOC389705, KEAP1, METTL21A, ATP5MC1, ACTL8, EIF3A, EEFSEC,
MKKS, RAB11FIP5, GGT7, PDIA5, STEAP2, GPX1P1, KIF9, TRIM25, CCDC30, OSCAR, LRRC75A, KCNJ9, FAM32A, LINC00847, DCAF6, BFAR, SEC13, F8A1, UQCRC1, IDE, TAF9, CCDC34, ATP6V1A, FSD1, MED21,
JOSD1, BLZF1, SDHAF2, LOC100131826, MRPL54, GNL3, GK, IFT38, TAX1BP1, TNNI3K, ETFA, ECM1, KISS1R
